Organism: Rattus norvegicus
Source: Gene Ontology annotations
Aspect: biological process
Evidence codes: IBA biological aspect of ancestor; IDA direct assay; IEA electronic annotation; IMP mutant phenotype; ISO sequence orthology; ISS sequence or structural similarity

Genes annotated directly (17):
- Nox3 (NADPH oxidase 3): acts upstream of or within, ISO | involved in, IBA
- Sod1 (superoxide dismutase 1): acts upstream of or within, ISO
- Prg3 (proteoglycan 3, pro eosinophil major basic protein 2): involved in, IEA; ISO
- Ncf1 (neutrophil cytosolic factor 1): acts upstream of or within, ISO | acts upstream of or within positive effect, ISO | involved in, IBA; IEA; ISO
- Ncf2 (neutrophil cytosolic factor 2): acts upstream of or within, ISO | involved in, IBA; ISO
- Ncf4 (neutrophil cytosolic factor 4): involved in, ISO
- Cyba (cytochrome b-245 alpha chain): involved in, IMP PMID:8798532; IBA; IEA; ISO
- Tafa4 (TAFA chemokine like family member 4): involved in, ISO
- Cybb (cytochrome b-245 beta chain): involved in, IBA; IEA; ISO
- Duox2 (dual oxidase 2): involved in, IBA; ISO
- Nox4 (NADPH oxidase 4): involved in, ISS; IBA; ISO
- Nox1 (NADPH oxidase 1): acts upstream of or within, ISO | involved in, IMP PMID:10485709; IBA; ISO
- Abcc1 (ATP binding cassette subfamily C member 1): acts upstream of or within, ISO
- Rac2 (Rac family small GTPase 2): involved in, IEA; ISO
- Sod2 (superoxide dismutase 2): acts upstream of or within, ISO
- Edn1 (endothelin 1): involved in, IDA PMID:16788136
- Rac1 (Rac family small GTPase 1): involved in, ISO

Genes annotated directly: involved in, IBA (4):
Duox1, Noxa1, Noxo1, Sh3pxd2b

GO term: superoxide anion generation
The enzymatic generation of superoxide, the superoxide anion O2- (superoxide free radical), or any compound containing this species, by a cell in response to environmental stress, thereby mediating the activation of various stress-inducible signaling pathways.
Identifier: GO:0042554
Synonyms: superoxide release
Parent terms: is a superoxide metabolic process
